GO term: negative regulation of adaptive immune memory response
Species: Rattus norvegicus
Database: Gene Ontology annotations
Description: Any process that stops, prevents or reduces the frequency, rate or extent of adaptive immune memory response.
Identifier: GO:1905675
Synonyms: down regulation of adaptive immune memory response; down-regulation of adaptive immune memory response; downregulation of adaptive immune memory response
Parent terms: is a negative regulation of adaptive immune response; is a regulation of adaptive immune memory response
Regulates: negatively regulates adaptive immune memory response
Aspect: biological process
Evidence codes: IEA electronic annotation; ISO sequence orthology

Genes annotated directly (2):
- Cd160 (CD160 molecule): involved in, IEA; ISO
- Tnfrsf14 (TNF receptor superfamily member 14): involved in, ISO
